Disease: hepatitis C
Species: Xenopus laevis
Database: Alliance of Genome Resources disease annotations
Description: A viral hepatitis that results in inflammation located in liver, has material basis in hepatitis C virus (Hepacivirus hominis), which is transmitted by blood from an infected person enters the body of an uninfected person. The infection has symptom fever, has symptom fatigue, has symptom loss of appetite, has symptom nausea, has symptom vomiting, has symptom abdominal pain, has symptom clay-colored bowel movements, has symptom joint pain, and has symptom jaundice.
Identifier: DOID:1883
Synonyms: hepatitis C infection; hepatitis nonA nonB; NANBH; parenterally transmitted non A, non B hepatitis; parenterally-transmitted viral hepatitis, non-A, non-B; PT-NANBH
Parent terms: is a Human Viral Hepatitis; is a Flaviviridae Infections
Evidence codes: IEA electronic annotation

Associated genes (135):
- krt8.2.L (keratin 8 L homeolog): marker via orthology, IEA based on KRT8 (Hsa)
- pdcd1.S (programmed cell death 1 S homeolog): implicated via orthology, IEA based on PDCD1 (Hsa)
- crp.2.L (C-reactive protein, pentraxin-related, gene 2 L homeolog): implicated via orthology, IEA based on CRP (Hsa)
- krt18.3.S (keratin 18, gene 3 S homeolog): marker via orthology, IEA based on KRT18 (Hsa)
- slc6a4.S (solute carrier family 6 (neurotransmitter transporter), member 4 S homeolog): implicated via orthology, IEA based on SLC6A4 (Hsa)
- tlr9.L (toll like receptor 9 L homeolog): marker via orthology, IEA based on TLR9 (Hsa) | implicated via orthology, IEA based on TLR9 (Hsa)
- ptx3.L (pentraxin 3 L homeolog): marker via orthology, IEA based on PTX3 (Hsa)
- abca1.L (ATP binding cassette subfamily A member 1 L homeolog): implicated via orthology, IEA based on ABCA1 (Hsa)
- krt8.S (keratin 8, gene 1 S homeolog): marker via orthology, IEA based on KRT8 (Hsa)
- slc6a4.L (solute carrier family 6 (neurotransmitter transporter), member 4 L homeolog): implicated via orthology, IEA based on SLC6A4 (Hsa)
- il18.S (interleukin 18 gene 1 S homeolog): implicated via orthology, IEA based on IL18 (Hsa) | marker via orthology, IEA based on IL18 (Hsa)
- apoa1.L (apolipoprotein A-I L homeolog): marker via orthology, IEA based on APOA1 (Hsa)
- ccl5.S (chemokine (C-C motif) ligand 5 S homeolog): implicated via orthology, IEA based on CCL5 (Hsa)
- zc3h12a.L (zinc finger CCCH-type containing 12A L homeolog): marker via orthology, IEA based on ZC3H12A (Hsa)
- tert.L (telomerase reverse transcriptase L homeolog): marker via orthology, IEA based on TERT (Hsa)
- tlr3.L (toll like receptor 3 L homeolog): implicated via orthology, IEA based on TLR3 (Hsa) | marker via orthology, IEA based on TLR3 (Hsa)
- ptx3.S (pentraxin 3 S homeolog): marker via orthology, IEA based on PTX3 (Hsa)
- irf9.S (interferon regulatory factor 9 S homeolog): marker via orthology, IEA based on IRF9 (Hsa)
- igf2.S (insulin like growth factor 2 S homeolog): implicated via orthology, IEA based on IGF2 (Hsa)
- xrcc1.S (X-ray repair complementing defective repair in Chinese hamster cells 1 S homeolog): implicated via orthology, IEA based on XRCC1 (Hsa)
- ctla4.S (cytotoxic T-lymphocyte associated protein 4 S homeolog): implicated via orthology, IEA based on CTLA4 (Hsa)
- tnf.S (tumor necrosis factor S homeolog): marker via orthology, IEA based on TNF (Hsa)
- crp.L (C-reactive protein, pentraxin-related L homeolog): implicated via orthology, IEA based on CRP (Hsa)
- smad4.L (SMAD family member 4 L homeolog): marker via orthology, IEA based on SMAD4 (Hsa)
- tnf.L (tumor necrosis factor L homeolog): marker via orthology, IEA based on TNF (Hsa)
- ccnd2.L (cyclin D2 L homeolog): marker via orthology, IEA based on CCND2 (Hsa)
- krt18.S (keratin 18, type I, gene 1 S homeolog): marker via orthology, IEA based on KRT18 (Hsa)
- stat3.L (signal transducer and activator of transcription 3 gene 1 L homeolog): marker via orthology, IEA based on STAT3 (Hsa)
- slc6a4l.S (solute carrier family 6 (neurotransmitter transporter), member 4 like S homeolog): implicated via orthology, IEA based on SLC6A4 (Hsa)
- stat1.S (signal transducer and activator of transcription 1 S homeolog): marker via orthology, IEA based on STAT1 (Hsa)
- tnfrsf1a.L (TNF receptor superfamily member 1A L homeolog): marker via orthology, IEA based on TNFRSF1A (Hsa)
- apoe.L (apolipoprotein E L homeolog): implicated via orthology, IEA based on APOE (Hsa)
- lgals3.S (lectin, galactoside-binding, soluble, 3 S homeolog): marker via orthology, IEA based on LGALS3 (Hsa)
- cldn1.L (claudin 1 L homeolog): marker via orthology, IEA based on CLDN1 (Hsa) | implicated via orthology, IEA based on CLDN1 (Hsa)
- ccnd2.S (cyclin D2 S homeolog): marker via orthology, IEA based on CCND2 (Hsa)
- lepr.S (leptin receptor S homeolog): marker via orthology, IEA based on LEPR (Hsa)
- crp.2.S (C-reactive protein, pentraxin-related, gene 2 S homeolog): implicated via orthology, IEA based on CRP (Hsa)
- krt18.3.L (keratin 18, gene 3 L homeolog): marker via orthology, IEA based on KRT18 (Hsa)
- cxcl10.L (C-X-C motif chemokine ligand 10 L homeolog): marker via orthology, IEA based on CXCL10 (Hsa)
- stat1.L (signal transducer and activator of transcription 1 L homeolog): marker via orthology, IEA based on STAT1 (Hsa)
- ppara.S (peroxisome proliferator activated receptor alpha S homeolog): marker via orthology, IEA based on PPARA (Hsa)
- krt8.L (keratin 8, gene 1 L homeolog): marker via orthology, IEA based on KRT8 (Hsa)
- nfkbia.L (NFKB inhibitor alpha L homeolog): implicated via orthology, IEA based on NFKBIA (Hsa)
- aurka.S (aurora kinase A S homeolog): marker via orthology, IEA based on AURKA (Hsa)
- zc3h12a.S (zinc finger CCCH-type containing 12A S homeolog): marker via orthology, IEA based on ZC3H12A (Hsa)
- lep.S (leptin S homeolog): marker via orthology, IEA based on LEP (Hsa)
- il10.L (interleukin 10 L homeolog): implicated via orthology, IEA based on IL10 (Hsa) | marker via orthology, IEA based on IL10 (Hsa)
- gpt2.S (glutamic-pyruvate transaminase (alanine aminotransferase) 2 S homeolog): marker via orthology, IEA based on GPT2 (Hsa)
- mbl2.L (mannose binding lectin 2 L homeolog): implicated via orthology, IEA based on MBL2 (Hsa)
- adar.S (adenosine deaminase, RNA-specific S homeolog): implicated via orthology, IEA based on ADAR (Hsa)
- myc.L (MYC proto-oncogene, bHLH transcription factor L homeolog): marker via orthology, IEA based on MYC (Hsa)
- ppara.L (peroxisome proliferator activated receptor alpha L homeolog): marker via orthology, IEA based on PPARA (Hsa)
- ggt1.S (gamma-glutamyltransferase 1 S homeolog): marker via orthology, IEA based on GGT1 (Hsa)
- lgals3.L (lectin, galactoside-binding, soluble, 3 L homeolog): marker via orthology, IEA based on LGALS3 (Hsa)
- mx1.L (MX dynamin-like GTPase 1 L homeolog): implicated via orthology, IEA based on MX1 (Hsa)
- ifng.S (interferon gamma S homeolog): marker via orthology, IEA based on IFNG (Hsa)
- ifnar1.S (interferon alpha and beta receptor subunit 1 S homeolog): implicated via orthology, IEA based on IFNAR1 (Hsa)
- usp18.S (ubiquitin specific peptidase 18 S homeolog): marker via orthology, IEA based on USP18 (Hsa)
- myc.S (MYC proto-oncogene, bHLH transcription factor S homeolog): marker via orthology, IEA based on MYC (Hsa)
- irf5.L (interferon regulatory factor 5 L homeolog): marker via orthology, IEA based on IRF5 (Hsa)
- il6.S (interleukin 6 S homeolog): implicated via orthology, IEA based on IL6 (Hsa)
- krt8.2.S (keratin 8 S homeolog): marker via orthology, IEA based on KRT8 (Hsa)
- cyp2d6.S (ytochrome P450 family 2 subfamily D member 6 S homeolog): implicated via orthology, IEA based on CYP2D6 (Hsa)
- clec4m.L (C-type lectin domain family 4 member M L homeolog): implicated via orthology, IEA based on CLEC4M (Hsa)
- apoe.S (apolipoprotein E S homeolog): implicated via orthology, IEA based on APOE (Hsa)
- vdr.S (vitamin D receptor S homeolog): implicated via orthology, IEA based on VDR (Hsa)
- vdr.L (vitamin D receptor L homeolog): implicated via orthology, IEA based on VDR (Hsa)
- gpt2.L (glutamic-pyruvate transaminase (alanine aminotransferase) 2 L homeolog): marker via orthology, IEA based on GPT2 (Hsa)
- apoa1.S (apolipoprotein A-I S homeolog): marker via orthology, IEA based on APOA1 (Hsa)
- aurka.L (aurora kinase A L homeolog): marker via orthology, IEA based on AURKA (Hsa)
- foxp3.S (forkhead box P3 S homeolog): marker via orthology, IEA based on FOXP3 (Hsa)
- gstt1.L (glutathione S-transferase theta 1 L homeolog): implicated via orthology, IEA based on GSTT1 (Hsa)
- aicda.S (activation-induced cytidine deaminase S homeolog): marker via orthology, IEA based on AICDA (Hsa)
- tnfrsf1a.S (TNF receptor superfamily member 1A S homeolog): marker via orthology, IEA based on TNFRSF1A (Hsa)
- ncr3.L (natural cytotoxicity triggering receptor 3 L homeolog): marker via orthology, IEA based on NCR3 (Hsa)
- stat2.L (signal transducer and activator of transcription 2 L homeolog): marker via orthology, IEA based on STAT2 (Hsa)
- adipoq.S (adiponectin, C1Q and collagen domain containing S homeolog): marker via orthology, IEA based on ADIPOQ (Hsa)
- itpa.L (inosine triphosphatase L homeolog): implicated via orthology, IEA based on ITPA (Hsa)
- irf5.S (interferon regulatory factor 5 S homeolog): marker via orthology, IEA based on IRF5 (Hsa)
- cxcl10.S (C-X-C motif chemokine ligand 10 S homeolog): marker via orthology, IEA based on CXCL10 (Hsa)
- il6.L (interleukin 6 L homeolog): implicated via orthology, IEA based on IL6 (Hsa)
- pdcd1.L (programmed cell death 1 L homeolog): implicated via orthology, IEA based on PDCD1 (Hsa)
- aicda.L (activation-induced cytidine deaminase L homeolog): marker via orthology, IEA based on AICDA (Hsa)
- ctla4.L (cytotoxic T-lymphocyte associated protein 4 L homeolog): implicated via orthology, IEA based on CTLA4 (Hsa)
- f2.L (coagulation factor II, thrombin L homeolog): marker via orthology, IEA based on F2 (Hsa)
- lep.L (leptin L homeolog): marker via orthology, IEA based on LEP (Hsa)
- usp18.L (ubiquitin specific peptidase 18 L homeolog): marker via orthology, IEA based on USP18 (Hsa)
- cxcl8a.L (C-X-C motif chemokine ligand 8a gene 1 L homeolog): marker via orthology, IEA based on CXCL8 (Hsa)
- gstm1.S (glutathione S-transferase mu 1 S homeolog): implicated via orthology, IEA based on GSTM1 (Hsa)
- ldlr.L (low density lipoprotein receptor L homeolog): implicated via orthology, IEA based on LDLR (Hsa)
- nfkbia.S (NFKB inhibitor alpha S homeolog): implicated via orthology, IEA based on NFKBIA (Hsa)
- il10.S (interleukin 10 S homeolog): marker via orthology, IEA based on IL10 (Hsa) | implicated via orthology, IEA based on IL10 (Hsa)
- grap2.S (GRB2 related adaptor protein 2 S homeolog): implicated via orthology, IEA based on GRAP2 (Hsa)
- xrcc1.L (X-ray repair complementing defective repair in Chinese hamster cells 1 L homeolog): implicated via orthology, IEA based on XRCC1 (Hsa)
- ccnd1.L (cyclin D1 L homeolog): marker via orthology, IEA based on CCND1 (Hsa)
- cxcl8a.S (C-X-C motif chemokine ligand 8a gene 1 S homeolog): marker via orthology, IEA based on CXCL8 (Hsa)
- gpt.S (glutamic-pyruvate transaminase (alanine aminotransferase) S homeolog): marker via orthology, IEA based on GPT (Hsa)
- lepr.L (leptin receptor L homeolog): marker via orthology, IEA based on LEPR (Hsa)
- samhd1.L (SAM domain and HD domain 1 L homeolog): implicated via orthology, IEA based on SAMHD1 (Hsa)
- slc6a4l.L (solute carrier family 6 (neurotransmitter transporter), member 4 like L homeolog): implicated via orthology, IEA based on SLC6A4 (Hsa)
- cyp27b1.S (cytochrome P450 family 27 subfamily B member 1 S homeolog): implicated via orthology, IEA based on CYP27B1 (Hsa)
- irf9.L (interferon regulatory factor 9 L homeolog): marker via orthology, IEA based on IRF9 (Hsa)
- ggt1.L (gamma-glutamyltransferase 1 L homeolog): marker via orthology, IEA based on GGT1 (Hsa)
- krt18.L (keratin 18, type I, gene 1 L homeolog): marker via orthology, IEA based on KRT18 (Hsa)
- ifnar1.L (interferon alpha and beta receptor subunit 1 L homeolog): implicated via orthology, IEA based on IFNAR1 (Hsa)
- igf2.L (insulin like growth factor 2 L homeolog): implicated via orthology, IEA based on IGF2 (Hsa)
- prf1.L (perforin 1 L homeolog): marker via orthology, IEA based on PRF1 (Hsa)
- ccl5.L (chemokine (C-C motif) ligand 5 L homeolog): implicated via orthology, IEA based on CCL5 (Hsa)
- nfkb1.S (nuclear factor of kappa light polypeptide gene enhancer in B-cells 1 S homeolog): implicated via orthology, IEA based on NFKB1 (Hsa)
- ifng.L (interferon gamma L homeolog): marker via orthology, IEA based on IFNG (Hsa)
- il1b.L (interleukin 1 beta L homeolog): marker via orthology, IEA based on IL1B (Hsa)
- ldlr.S (low density lipoprotein receptor S homeolog): implicated via orthology, IEA based on LDLR (Hsa)
- abcb11.2.S (ATP binding cassette subfamily B member 11, gene 2 S homeolog): implicated via orthology, IEA based on ABCB11 (Hsa)
- smad10.L (SMAD family member 10 L homeolog): marker via orthology, IEA based on SMAD4 (Hsa)
- nfkb1.L (nuclear factor of kappa light polypeptide gene enhancer in B-cells 1 L homeolog): implicated via orthology, IEA based on NFKB1 (Hsa)
- foxp3.L (forkhead box P3 L homeolog): marker via orthology, IEA based on FOXP3 (Hsa)
- smad4.S (SMAD family member 4 S homeolog): marker via orthology, IEA based on SMAD4 (Hsa)
- samhd1.S (SAM domain and HD domain 1 S homeolog): implicated via orthology, IEA based on SAMHD1 (Hsa)
- ccnd1.S (cyclin D1 S homeolog): marker via orthology, IEA based on CCND1 (Hsa)
- adipoq.L (adiponectin, C1Q and collagen domain containing L homeolog): marker via orthology, IEA based on ADIPOQ (Hsa)
- crp.4.L (C-reactive protein, pentraxin-related, gene 4 L homeolog): implicated via orthology, IEA based on CRP (Hsa)
- smad10.S (SMAD family member 10 S homeolog): marker via orthology, IEA based on SMAD4 (Hsa)
- itpa.S (inosine triphosphatase S homeolog): implicated via orthology, IEA based on ITPA (Hsa)
- slc11a1.L (solute carrier family 11 member 1 L homeolog): implicated via orthology, IEA based on SLC11A1 (Hsa)
- ido2.L (indoleamine 2,3-dioxygenase 2 L homeolog): marker via orthology, IEA based on IDO1 (Hsa)
- f2.S (coagulation factor II, thrombin S homeolog): marker via orthology, IEA based on F2 (Hsa)
- abca1.S (ATP binding cassette subfamily A member 1 S homeolog): implicated via orthology, IEA based on ABCA1 (Hsa)
- gpt.L (glutamic-pyruvate transaminase (alanine aminotransferase) L homeolog): marker via orthology, IEA based on GPT (Hsa)
- grap2.L (GRB2 related adaptor protein 2 L homeolog): implicated via orthology, IEA based on GRAP2 (Hsa)
- stat2.S (signal transducer and activator of transcription 2 S homeolog): marker via orthology, IEA based on STAT2 (Hsa)
- il1b.S (interleukin 1 beta S homeolog): marker via orthology, IEA based on IL1B (Hsa)
- ace.L (angiotensin I converting enzyme L homeolog): implicated via orthology, IEA based on ACE (Hsa)
- cyp27b1.L (cytochrome P450 family 27 subfamily B member 1 L homeolog): implicated via orthology, IEA based on CYP27B1 (Hsa)
- il18.L (interleukin 18 gene 1 L homeolog): marker via orthology, IEA based on IL18 (Hsa) | implicated via orthology, IEA based on IL18 (Hsa)
- cldn1.S (claudin 1 S homeolog): implicated via orthology, IEA based on CLDN1 (Hsa) | marker via orthology, IEA based on CLDN1 (Hsa)
